Gene list: GOBP_NEGATIVE_REGULATION_OF_LYMPHOCYTE_ACTIVATION
Species: Homo sapiens
Database: MSigDB 2026.2.Hs, GO biological process
Description: negative regulation of lymphocyte activation
Exact source: GO:0051250

Members (145):
- ANXA1 (annexin A1)
- ARG1 (arginase 1)
- ARG2 (arginase 2)
- ASCL2 (achaete-scute family bHLH transcription factor 2)
- ATM (ATM serine/threonine kinase)
- BANK1 (B cell scaffold protein with ankyrin repeats 1)
- BMP4 (bone morphogenetic protein 4)
- BTK (Bruton tyrosine kinase)
- BTLA (B and T lymphocyte associated)
- BTN2A2 (butyrophilin subfamily 2 member A2)
- CBFB (core-binding factor subunit beta)
- CBL (Cbl proto-oncogene)
- CBLB (Cbl proto-oncogene B)
- CD274 (CD274 molecule)
- CD300A (CD300a molecule)
- CD69 (CD69 molecule)
- CDKN2A (cyclin dependent kinase inhibitor 2A)
- CEBPB (CCAAT enhancer binding protein beta)
- CLEC12A (C-type lectin domain family 12 member A)
- CLNK (cytokine dependent hematopoietic cell linker)
- CR1 (complement C3b/C4b receptor 1 (Knops blood group))
- CRTAM (cytotoxic and regulatory T cell molecule)
- CSK (C-terminal Src kinase)
- CTLA4 (cytotoxic T-lymphocyte associated protein 4)
- CTSG (cathepsin G)
- DAPL1 (death associated protein like 1)
- DLG5 (discs large MAGUK scaffold protein 5)
- DUSP3 (dual specificity phosphatase 3)
- FCGR2B (Fc gamma receptor IIb)
- FGL1 (fibrinogen like 1)
- FGR (FGR proto-oncogene, Src family tyrosine kinase)
- FOXJ1 (forkhead box J1)
- FOXP3 (forkhead box P3)
- FYN (FYN proto-oncogene, Src family tyrosine kinase)
- GAL (galanin and GMAP prepropeptide)
- GLI3 (GLI family zinc finger 3)
- GLMN (glomulin)
- GNRH1 (gonadotropin releasing hormone 1)
- GPNMB (glycoprotein nmb)
- HAVCR2 (hepatitis A virus cellular receptor 2)
- HFE (homeostatic iron regulator)
- HLA-DRB1 (major histocompatibility complex, class II, DR beta 1)
- HLA-E (major histocompatibility complex, class I, E)
- HLA-G (major histocompatibility complex, class I, G)
- HMGB1 (high mobility group box 1)
- ID2 (inhibitor of DNA binding 2)
- IFNA2 (interferon alpha 2)
- IFNB1 (interferon beta 1)
- IFNL1 (interferon lambda 1)
- IHH (Indian hedgehog signaling molecule)
- IL10 (interleukin 10)
- IL2 (interleukin 2)
- IL4I1 (interleukin 4 induced 1)
- ILDR2 (immunoglobulin like domain containing receptor 2)
- INHA (inhibin subunit alpha)
- INHBA (inhibin subunit beta A)
- IRF1 (interferon regulatory factor 1)
- JAK3 (Janus kinase 3)
- LAG3 (lymphocyte activating 3)
- LAPTM5 (lysosomal protein transmembrane 5)
- LAX1 (lymphocyte transmembrane adaptor 1)
- LGALS1 (galectin 1)
- LGALS3 (galectin 3)
- LGALS9 (galectin 9)
- LGALS9B (galectin 9B)
- LGALS9C (galectin 9C)
- LILRB1 (leukocyte immunoglobulin like receptor B1)
- LILRB2 (leukocyte immunoglobulin like receptor B2)
- LILRB4 (leukocyte immunoglobulin like receptor B4)
- LOXL3 (lysyl oxidase like 3)
- LST1 (leukocyte specific transcript 1)
- MDK (midkine)
- MICA (MHC class I polypeptide-related sequence A)
- MIR181C (microRNA 181c)
- MIR185 (microRNA 185)
- MIR21 (microRNA 21)
- MIR27A (microRNA 27a)
- MIR30B (microRNA 30b)
- MNDA (myeloid cell nuclear differentiation antigen)
- PAG1 (phosphoprotein membrane anchor with glycosphingolipid microdomains 1)
- PARP3 (poly(ADP-ribose) polymerase family member 3)
- PDCD1 (programmed cell death 1)
- PDCD1LG2 (programmed cell death 1 ligand 2)
- PIBF1 (progesterone immunomodulatory binding factor 1)
- PLA2G2A (phospholipase A2 group IIA)
- PLA2G2D (phospholipase A2 group IID)
- PLA2G2F (phospholipase A2 group IIF)
- PLA2G5 (phospholipase A2 group V)
- PRKAR1A (protein kinase cAMP-dependent type I regulatory subunit alpha)
- PRNP (prion protein (Kanno blood group))
- PSMA1 (proteasome 20S subunit alpha 1)
- PSMA2 (proteasome 20S subunit alpha 2)
- PSMA3 (proteasome 20S subunit alpha 3)
- PSMA4 (proteasome 20S subunit alpha 4)
- PSMA5 (proteasome 20S subunit alpha 5)
- PSMA6 (proteasome 20S subunit alpha 6)
- PSMA7 (proteasome 20S subunit alpha 7)
- PSMB1 (proteasome 20S subunit beta 1)
- PSMB10 (proteasome 20S subunit beta 10)
- PSMB2 (proteasome 20S subunit beta 2)
- PSMB3 (proteasome 20S subunit beta 3)
- PSMB4 (proteasome 20S subunit beta 4)
- PSMB8 (proteasome 20S subunit beta 8)
- PSMB9 (proteasome 20S subunit beta 9)
- PTPN11 (protein tyrosine phosphatase non-receptor type 11)
- PTPN2 (protein tyrosine phosphatase non-receptor type 2)
- PTPN22 (protein tyrosine phosphatase non-receptor type 22)
- RAG2 (recombination activating 2)
- RC3H1 (ring finger and CCCH-type domains 1)
- RC3H2 (ring finger and CCCH-type domains 2)
- RIPOR2 (RHO family interacting cell polarization regulator 2)
- RUNX1 (RUNX family transcription factor 1)
- RUNX3 (RUNX family transcription factor 3)
- SAMSN1 (SAM domain, SH3 domain and nuclear localization signals 1)
- SCRIB (scribble planar cell polarity protein)
- SDC4 (syndecan 4)
- SFRP1 (secreted frizzled related protein 1)
- SLC4A2 (solute carrier family 4 member 2)
- SMAD7 (SMAD family member 7)
- SOCS1 (suppressor of cytokine signaling 1)
- SOCS5 (suppressor of cytokine signaling 5)
- SOX11 (SRY-box transcription factor 11)
- SPN (sialophorin)
- STAT5A (signal transducer and activator of transcription 5A)
- TARM1 (T cell-interacting, activating receptor on myeloid cells 1)
- TBX21 (T-box transcription factor 21)
- TIGIT (T cell immunoreceptor with Ig and ITIM domains)
- TIPE2 (TNF alpha induced protein 8 like 2)
- TMEM131L (transmembrane 131 like)
- TNFAIP3 (TNF alpha induced protein 3)
- TNFRSF13B (TNF receptor superfamily member 13B)
- TNFRSF14 (TNF receptor superfamily member 14)
- TNFRSF21 (TNF receptor superfamily member 21)
- TNFSF18 (TNF superfamily member 18)
- TNFSF4 (TNF superfamily member 4)
- TWSG1 (twisted gastrulation BMP signaling modulator 1)
- TYROBP (transmembrane immune signaling adaptor TYROBP)
- UFL1 (UFM1 specific ligase 1)
- VSIG4 (V-set and immunoglobulin domain containing 4)
- VSIR (V-set immunoregulatory receptor)
- VTCN1 (V-set domain containing T cell activation inhibitor 1)
- XCL1 (X-C motif chemokine ligand 1)
- ZBTB7B (zinc finger and BTB domain containing 7B)
- ZC3H12A (zinc finger CCCH-type containing 12A)
- ZC3H8 (zinc finger CCCH-type containing 8)
